# Srf (serum response factor) (part 3 of 5)

Organism: Mus musculus
Source: UniBind robust binding sites
Method: ChIP-seq peaks with a well-placed motif match, within 1000 bases of a transcription start site; from most of the collection's experiments

Genes with a site, most supported first, continued:
Inhba, Cdk13, Zscan12, Zfp322a, H1f2, Dcdc2a, Uqcrfs1, Gm22330, Slc22a23, Gm48746, Hivep1, Kif13a, ENSMUSG00000097375, Ippk, Iars1, Mir6945, Ddx46, Txndc15, Qng1, Spata31d1e, Gm48488, Ctsl, Gm47250, Uqcrb, Ramacl,
Ptdss1, Mterf3, ENSMUSG00000093587, Clptm1l, Exoc3, ENSMUSG00000112964, Gm47467, Gm47469, Gm46430, Ell2, ENSMUSG00000114125, Msh3, Dhfr, Serinc5, Hmgcr, Ankra2, Utp15, Btf3, Gm9828, Cwc27, Srek1ip1, Elovl7, Plpp1, Mocs2, Top2b,
Rarb, Gm48162, Zswim8, Eaf1, Mettl6, Mmrn2, Gm49080, Styx, Gnpnat1, Wdhd1, Socs4, Dlgap5, Atg14, Chd8, Gm43766, ENSMUSG00000076760, Trav5-1, Trav8n-2, Trav12-1, Trav8-2, Trav23, Bcl2l2, Gm20521, Rnf31, Psme2,
Mphosph8, Btf3-ps18, Gjb2, Lats2, Gm49361, Micu2, ENSMUSG00000097303, Shisa2, Ebpl, Ephx2, Trim35, 1700001G11Rik, Ebf2, Bin3, Sorbs3, Slc39a14, Polr3d, Mir320, Nudt18, Esd, Gtf2f2, Diaph3, Tbc1d4, Gpc6, Tmtc4,
Fyb1, Dnajc21, Tars1, Cdh12, Otulin, Gm26416, Sema5a, Snhg18, Matn2, Ywhaz, Atp6v1c1, Rad21, Zhx1, Gm29394, Klhl38, Fam91a1, Mtss1, Efr3a, ENSMUSG00000093387, Mroh5, Cyp11b1, ENSMUSG00000100287, Eef1d, Tigd5, Zfp623,
ENSMUSG00000115332, Grina, Mir6953, Hgh1, Scx, Zfp7, Gm49527, Rpl8, Kctd17, Gcat, Rps19bp1, Mrtfa, 4930483J18Rik, Tef, Gm17597, Serhl, Rrp7a, Cdpf1, Twf1, Ccnt1, ENSMUSG00000091050, Rhebl1, Tuba1c, Bcdin3d, Atf1,
ENSMUSG00000084688, Acvr1b, Krt8, Gm36026, Trap1, Gm15885, Rogdi, Tnp2, ENSMUSG00000115992, Rsl1d1, 2610020C07Rik, Mpv17l, Pdxdc1, Prkdc, Mcm4, Top3b, Ppil2, P2rx6, Clcn2, Il1rap, Dlg1, Pak2, Osbpl11, Mylk, Slc49a4,
Gm49662, Drd3, Ccdc191, Nfkbiz, Chmp2b, Gbe1, Usp25, Gm49226, Adamts1, Hemk2, Usp16, Atp5po, ENSMUSG00000087190, Dop1b, Morc3, ENSMUSG00000116927, B230307C23Rik, ENSMUSG00000097874, A630089N07Rik, Gm24867, Prdm9, Zfp598, Uqcc4, Lmf1, Metrn,
Stub1, Mettl26, Rab40c, Pigq, Fam234a, Nudt3, Gm49741, Pacsin1, Gm36199, ENSMUSG00000117575, Glo1, Gm50252, Cyp4f13, Angptl4, ENSMUSG00000082103, Lst1, Gm20447, Gm20545, ENSMUSG00000089849, Slc35b2, Cul7, Apobec2, Zfp119b, Mpnd, Hdgfl2,
Mydgf, Uhrf1, Ndufa11, Vmac, Clpp, Slc25a23, Nudt12, Fbxl17, Rab31, Clip4, Ehd3, Memo1, Dpy30, Fez2, Cdc42ep3, Gm17315, Gm49985, Galm, Pkdcc, Plekhh2, Socs5, Gm30794, ENSMUSG00000117486, Gm20939, Bambi,
Zfp24, Sap130, Lims2, Iws1, Gypc, Wdr36, Nrep, Gm10549, Gm24432, Srp19, Reep5, Etf1, Ctnna1, Sra1, Pcdha5, Pcdha7, Pcdha8, Pcdhb2, Pcdhb3, Pcdhb12, Pcdhb14, Pcdhb18, Hdac3, Rell2, Dele1,
1700086O06Rik, Rbm27, Gm4013, Fem1c, Tmed7, Eif1a, Prdm6, Ndst1, Fbxo38, Spink10, Onecut2, ENSMUSG00000114210, Tcf4, 4930503L19Rik, Stard6, BC031181, Gm50313, Gm20544, Epg5, Gm26012, Cyb5a, Cpt1a, Rhod, A930001C03Rik, Lrfn4,
Rce1, Pacs1, Znrd2, Gm50387, Scyl1, Dpf2, Gm42067, Men1, Cox8a, Mark2, ENSMUSG00000108414, Nxf1, Zbtb3, Lrrn4cl, Eef1g, Tmem132a, Ptgdr2, Ccdc86, Fam111a, Carnmt1, Pabir1, Zng1, Pum3, D930032P07Rik, Minpp1,
Gm54639, Ifit2, Ankrd1, Exoc6, Sorbs1, Lcor, R3hcc1l, Slc25a28, BC037704, Ndufb8, Btrc, ENSMUSG00000114673, Borcs7, Slk, ENSMUSG00000092966, Itprip, Cfap58, Xpnpep1, Smndc1, ENSMUSG00000117768, ENSMUSG00000097636, Pdcd4, Gfra1, Frmd4a, Phyh,
Mcm10, Proser2, Gm38386, Dnajc1, Gm13344, Etl4, ENSMUSG00000083777, Arhgap21, Gm13375, Apbb1ip, Noxa1, Tor4a, Ndor1, Tmem203, C8g, Phpt1, Rabl6, Camsap1, Gpsm1, Notch1, Agpat2, Surf6, Brd3, Wdr5, Kyat1,
Nup188, Fnbp1, ENSMUSG00000050592, Slc25a25, Ttc16, Ptrh1, Stxbp1, ENSMUSG00000085397, Garnl3, Angptl2, Mapkap1, Stom, ENSMUSG00000085201, ENSMUSG00000083401, Acvr2a, Orc4, Mbd5, Epc2, Gm14035, Scrn3, Cirsr, Atf2, Hnrnpa3, Gm24574, Nfe2l2,
E030042O20Rik, Prkra, Ptpmt1, ENSMUSG00000091037, Ambra1, Apip, Pdhx, Nutm1, Slc12a6, Actc1, Cdin1, Gm13977, Bahd1, Rpusd2, Gchfr, Oip5os1, Sema6d, Galk2, Atp8b4, Ciao1, Dusp2, Gm14244, Morrbid, Ebf4, Mrps26,
4930473A02Rik, Spef1, Cdc25b, Tmem230, Cds2, Gm36967, Smim26, Naa20, Gzf1, Cst3, Snph, Csnk2a1, Commd7, Eif2s2, Map1lc3a, Ncoa6, Acss2, Tti1, Rprd1b, 2010009K17Rik, Actr5, Dhx35, Zswim1, Zfp335, Zfp335os,
Sulf2, Ube2v1, Stx16, Atp5f1e, Gm14325, Lsm14b, Tcea2, Pcmtd2, Polr3k, Pex2, Impa1, Snx16, Gm25152, Nceh1, Mecom, ENSMUSG00000069074, Skil, Pik3ca, Ndufb5, Mrpl47, Gm12564, Gm5148, Pgrmc2, Elf2, Gm20402,
Lhfpl6, Gm42901, Nhlrc3, Proser1, ENSMUSG00000105444, Trpc4, Siah2, 4930593A02Rik, Dhx36, Slc33a1, Ccnl1, Gm37305, Gm17952, Trim59, B3galnt1, Tmem131l, Trim2, Prcc, Scamp3, Gba1, Rps27, Slc39a1, Crtc2, Ints3, Chtop,
Adamtsl4, ENSMUSG00000094812, Lix1l, Rnf115, Polr3c, Bcl9, Ngf, Sike1, Dennd2c, Gm27024, Phtf1, Phtf1os, Magi3, Strip1, ENSMUSG00000078604, Gm12524, Slc72a1, Alg14, Gm43607, Arhgap29, Bcar3, Mettl14, Mcub, ENSMUSG00000097761, Gimd1,
ENSMUSG00000097911, Lamtor3, Gm43689, Fubp1, Dnajb4, ENSMUSG00000099186, Rps20, Ccne2, Ints8, Gm11822, Pdp1, 1700123M08Rik, Tmem67, Cibar1, Ripk2, Parail, Faxc, Gm11915, Rars2, Orc3, Aco1, Tzmp1, Topors, Il11ra1, Dnajb5,
Vcp, Rnf38, 1700055D18Rik, Zbtb5, ENSMUSG00000085876, Tex10, Grin3a, Gm12475, Tmem38b, Zfp462, Txn1, E130308A19Rik, Prpf4, Kdm4c, ENSMUSG00000085482, Raver2, Jak1, Cc2d1b, Gm12743, Zfyve9, Atpaf1, Mknk1, Plk3, Ppie, Macf1,
Yars1, S100pbp, Trnau1ap, Smpdl3b, Pigv, Ubxn11, Rsrp1, Gale, Asap3, Zfp46, Usp48, Aldh4a1, Efhd2, Fhad1os1, Fbxo6, Ube4b, Gpr157, Gm9768, Zbtb48, Cdk11b, Gm16023, Tnfrsf18, Steap2, Cacna2d1, Phtf2,
Tmem60, Armc10, Fbxl13, Orc5, 6030443J06Rik, Tomm7, Kcnh2, Cdk5, Smarcd3, Nub1, 1700096K18Rik, Insig1, Gm26608, Gm9924, Eif2b4, Snx17, Ppm1g, Tmem129, Tacc3, Nelfa, Mxd4, Sh3bp2, Gm43791, Cpz, Adgra3,
Gm42460, Rbpj, Stim2, Gm42635, Atp8a1, Gm5108, Dcun1d4, Usp46, Gm43173, Gm19620, Cops4, ENSMUSG00000087786, Cds1, 1700016H13Rik, Ccdc18, Tmed5, Gm15446, Zfp605, Ddx51, Noc4l, Gm43677, 2210016L21Rik, Rpl37rt, Acads, Gcn1,
Vsig10, ENSMUSG00000072688, Slc8b1, Aldh2, Gm42879, Gm43571, Sh2b3, Pheta1, ENSMUSG00000104719, Pptc7, Anapc5, Gm43411, Bcl7a, ENSMUSG00000087336, Gm15747, Ccdc62, Mir7032, Ogfod2, Pitpnm2, Ddx55, Gtf2h3, Eif2b1, Psph, Gusb, Tpst1,
Rabgef1, Gtf2ird2, Gtf2i, Baz1b, Ift22, Mospd3, ENSMUSG00000105408, ENSMUSG00000081228, Ap4m1, Mcm7, Adap1, Ttyh3, Kdelr2, Gm20635, Pan3, ENSMUSG00000107079, Hmgb1, ENSMUSG00000080002, Gm44250, Glcci1, Tmem106b, Samtor, Mir129-1, Tnpo3, Lncpint,
Plxna4, Chchd3, Creb3l2, D630045J12Rik, Parp12, 4930599N23Rik, Gm26008, Trbv29, Casp2, Tcaf1, ENSMUSG00000092928, Zfp746, Zfp862-ps, Gm8039, Plekha8, Rpia, Polr1a, Ptcd3, Gm38114, Pole4, Mogs, Tprkb, Nat8f1, Tgfa, Gmcl1,
Gm44036, Hmces, Gm26636, Rab7, Sec61a1, Gm44430, ENSMUSG00000108181, Mrps25, Prickle2, Adamts9, Tmf1, Lmod3, Foxp1, Rybp, ENSMUSG00000100219, Rad18, Srgap3, Gm44081, Mtmr14, Il17rc, Emc3, Fancd2, Atg7, ENSMUSG00000108204, Hnrnpf,
Gm23908, Cacna1c, Adipor2, Erc1, Phc1, Gm5112, Phb2, Emg1, Chd4, Iffo1, Gm43126, Tspan9, ENSMUSG00000107946, Lrp6, Mansc1, H4c16, Gm43969, ENSMUSG00000107734, Gm11077, Pde3a, ENSMUSG00000100707, Gm23272, Gm44022, Prkcg, Leng1,
Gm15929, Tsen34, Mboat7, Ppp6r1, Kmt5c, Zfp865, Gm20715, Zscan18, Chmp2a, Lig1, Zswim9, Kptn, Gm29442, ENSMUSG00000108610, Ap2s1, ENSMUSG00000109355, Sympk, Foxa3, Six5, Meiosin, Clasrp, Relb, Zfp180, Plaur, Irgq,
Gm53033, Zfp574, Pafah1b3, Ccdc97, Egln2, Itpkc, Sirt2, Nfkbib, Hnrnpl, Zfp84, Tmem147, Tmem147os, Gpi1, Pepd, Nudt19, Uri1, Gm20449, Nr1h2, Kcnc3, ENSMUSG00000109491, Vrk3, Zfp473, Rcn3, Myod1, Ldha,
Tsg101, Mir344, Gm27252, Tm2d3, Snrpa1, Selenos, Gm45081, 1700011C11Rik, Klhl25, Ticrr, Sema4b, Gm44851, ENSMUSG00000109194, Mex3b, Gm39043, ENSMUSG00000109341, Ctsc, Crebzf, Tmem126a, Gm44907, Tenm4, Usp35, Kctd21, Tsku, Map6,
Rps3, Tomt, Rrm1, Smpd1, Gm44864, BC051019, Tmem9b, 4930431P19Rik, Wee1, Sbf2, Eif4g2, ENSMUSG00000106046, Copb1, Cyp2r1, Sox6, ENSMUSG00000030664, Gm44549, Gm45112, Dctn5, Palb2, Il4ra, Gm17136, Maz, Cd2bp2, Zfp688,
Fbrs, 1700008J07Rik, Rgs10, Bag3, 9430038I01Rik, Tcerg1l, Pgghg, Rplp2, Pnpla2, Muc5b, Cd81, Tssc4, Tnfrsf22, Fadd, Bc1, Arhgef18, Lig4, Mrps31, Gm45453, Kat6a, Golga7, Gm45412, Gm19164, Leprotl1, Dusp4,
Eri1, Mfhas1, Gm38414, Pdlim3, Snx25, Gm15634, Slc25a4, Cdkn2aip, E030037K01Rik, Neil3, Gm34099, Mfap3l, ENSMUSG00000109930, Klhl2, Gm16330, Zfp869, Atp13a1, ENSMUSG00000079033, Tmem161a, Ell, Lsm4, Mpv17l2, Pik3r2, ENSMUSG00000100691, Zfp617,
Zfp961, Gm16091, ENSMUSG00000097000, Tmem38a, Tom1, Gm45822, ENSMUSG00000074235, Ednra, 1700092C02Rik, Inpp4b, Scoc, Ddx39a, Asf1b, Gm10644, Dcaf15, Yju2b, Gcdh, Tnpo2, Dhps, Dnaja2, Rbl2, Nudt21, Ogfod1, Mt1, Gm45804,
Adgrg1, ENSMUSG00000077272, Gm45892, Cmtm4, Rrad, Ciao2b, Elmo3, Fhod1, Ranbp10, Nutf2, ENSMUSG00000110586, ENSMUSG00000054069, Cyb5b, Fa2h, Mphosph6, ENSMUSG00000074065, Irf8, Foxc2, Map1lc3b, Gm27030, Rpl13, Pard3, Birc2, Fam76b, Kdm4dl,
Zfp846, ENSMUSG00000097439, Slc44a2, Tmed1, Ccdc159, Tmem205, Prkcsh, Odad3, Ets1, Gm27219, Zfp202, Hinfp, Cadm1, Nxpe1-ps, Htr3b, 2010007H06Rik, Pou2af3, Cib2, Fbxo22, Snx33, Sin3a, Ulk3, Islr, Aagab, Iqch,
Dis3l, Rab11a, Dennd4a, Rab8b, Rps27l, Zfp280d, Gm27253, Mns1, Rfx7, 4930509E16Rik, Rsl24d1, Arpp19, Gnb5, Gm23609, ENSMUSG00000111335, Senp6, Myo6, Mrap2, Minar1, Adamts7, Pcolce2, Gm16127, Gk5, Copb2, ENSMUSG00000051074,
Gm23949, Gm23595, Hyal2, Qars1, Ndufaf3, ENSMUSG00000092915, ENSMUSG00000103103, Mir191, Ip6k2, Shisa5, Ccrl2, Lrrfip2, Ubp1, Fbxl2, Cmc1, Gm17399, Ctdspl, Ano10, Gm47159, Ddx3x, Chst7, Jade3, Araf, Mir5617, Gm22592,
F8a, Hcfc1, Gdi1, Ikbkg, G6pdx, ENSMUSG00000081796, Efnb1, Pou3f4, Hdx, Gla, Hnrnph2, Armcx4, B230119M05Rik, Psmd10, Atg4a, ENSMUSG00000086426, Phf8, Kdm5c, Rragb, Rps6ka3, Vegfd, Gm28587, ENSMUSG00000101666, Lypla1, Gm37988,
Tcea1, Gm16041, Gm29570, Rpl7, Eloc, D030040B21Rik, Mir206, Lincmd1, Tram2, Kcnq5, Ogfrl1, Fam135a, Imp4, Vma22, Gm38049, Arid5a, Fer1l5, Lman2l, Vwa3b, Mgat4a, Lipt1, Rnf149, Map4k4, Il18r1, ENSMUSG00000041878,
Tgfbrap1, Gm37535, Gm31812, Gls, Mfsd6, Ormdl1, Pms1, Gm28778, Stk17b, ENSMUSG00000104310, Clk1, Nif3l1, Stradb, Trak2, Tmem237, ENSMUSG00000097573, Bmpr2, Fam117b, Pard3bos3, Nrp2, Fastkd2, Mdh1b, Creb1, Pikfyve, Bard1,
ENSMUSG00000094655, Igfbp5, Gm29358, Rnf25, Stk36, Zfand2b, Dnajb2, Stk11ip, Mrpl44, ENSMUSG00000113880, Armc9, B3gnt7, Gm28626, Ngef, Neu2, Sh3bp4, Agap1, ENSMUSG00000101662, Drc11, 4930434B07Rik, ENSMUSG00000103978, Rab17, Ube2f, Scly, Asb1,
Ndufa10, Mir149, ENSMUSG00000101995, Mterf4, Gm28535, Thap4, Gm29592, Vps4b, Clasp1, Epb41l5, ENSMUSG00000101386, Rab29, Rbbp5, 6030442K20Rik, Gm38140, Chit1, ENSMUSG00000096676, Klhl12, Gm37935, Gm37949, Ppp1r12b, Nav1, Inava, ENSMUSG00000097448, Gm4258,
Gm37101, Dennd1b, Gm37045, Zbtb41, Aspm, 2810414N06Rik, 1700025G04Rik, Gm15479, Ncf2, BC034090, Xpr1, Cep350, ENSMUSG00000102833, Ralgps2, ENSMUSG00000101905, Gm38039, ENSMUSG00000103522, Cenpl, Dars2, Gm32391, Sft2d2, Dcaf6, Mpzl1, Uck2, ENSMUSG00000102909,
Tmco1, ENSMUSG00000053925, Mpz, B4galt3, Usp21, F11r, Vangl2, Pex19, Pigm, ENSMUSG00000104351, Drc8, Kif26b, Tfb2m, Cnst, Cdc42bpa, Lin9, H3f3a, H3f3aos, Ephx1, Gm37431, Degs1, Capn2, Mia3, Mark1, Esrrg,
Vash2, Ppp2r5a, Hhat, Irf6, Plekhg1, Syne1, Fbxo5, Lats1, Tab2, Stxbp5, ENSMUSG00000112146, Stx11, Adgrg6, ENSMUSG00000111888, Txlnb, Gm20655, Pde7b, Ahi1, Myb, Raet1e, ENSMUSG00000112371, Epb41l2, Gm48891, Gm48892, Trmt11,
Hey2, Rnf217, Trdn, Tspyl1, Traf3ip2, Gm16364, Mfsd4b3-ps, Slc60a2a, Slc16a10, Wasf1, Cdc40, ENSMUSG00000111131, Ostm1, Qrsl1, Rtn4ip1, Atg5, Man1a, Gm16998, Serinc1, Micu1, Anapc16, Ascc1, Psap, Slc29a3, ENSMUSG00000112592,
Pald1, Tspan15, Gm47615, Dnajc12, 1110002J07Rik, Gm26576, Nrbf2, Rtkn2, Fam13c, ENSMUSG00000037747, ENSMUSG00000084622, Snrpd3, Gucd1, Ggt5, Smarcb1, Gm867, Pcbp3, Adarb1, Slx9, Cfap410, Trappc10, ENSMUSG00000112641, Rrp1, Pdxk, Hacl2,
2610008E11Rik, Gm48495, Misp, Abca7, Fam174c, Pwwp3a, Gamt, ENSMUSG00000083808, Thop1, Zfr2, Tektip1, Nfic, AU041133, ENSMUSG00000112110, Zfp938, Tdg, Glt8d2, Gm38560, Aldh1l2, 1700113H08Rik, Arl1, Gm4925, Mir1931, Cep83, Cep83os,
ENSMUSG00000089146, Cradd, Nudt4, Atp2b1, Gm15664, E2f7, Csrp2, Gm48851, Krr1, Thap2, Zfc3h1, Yeats4, Gm48772, Grip1, Hmga2, Gns, Kics2, Gm9111, Gm24179, Dtx3, Stat6, ENSMUSG00000040195, ENSMUSG00000087163, Myo1a, Gm23996,
Stat2, Rpl41, Rps26, Rdh5, Pik3ip1, Rnf185, 8430429K09Rik, Smtn, Tcn2, Tbc1d10a, Castor1, Lif, Ascc2, Nefh, Znrf3, Pold2, Myl7, Tmed4, Ogdh, ENSMUSG00000086839, Gm24000, Adcy1, Upp1, Cobl, Egfr,
Cep68, Aftph, Peli1, Otx1, Pus10, Pex13, Bcl11a, ENSMUSG00000085167, Ppp4r3b, Prorsd1, ENSMUSG00000085165, Eml6, Acyp2, Asb3, Erlec1, Bod1, Rhbdf1, Npm1, ENSMUSG00000081571, Ttc1, Rnf145, Thg1l, Gm12165, Cyfip2, Or2v1,
9930111J21Rik2, Sqstm1, ENSMUSG00000085564, Zfp2, Gm12661, Gm12205, Skp1, 9530068E07Rik, Zcchc10, Aff4, Uqcrq, ENSMUSG00000085718, Kif3a, A430108G06Rik, Irf1, Acsl6, G3bp1, Galnt10, Faxdc2, Gemin5, Mrpl22, Gm12250, Zfp692, ENSMUSG00000086063, Mrpl55,
2610507I01Rik, Zfp867, Zkscan17, 4933439C10Rik, Cops3, Srebf1, Alkbh5, Akap10, Pigl, Zkscan6, Usp43, C78197, Ctc1, ENSMUSG00000072809, Alox8, Sat2, Med31, 4930563E22Rik, Smtnl2, Cluh, 1700016P03Rik, Ovca2, Dph1, Prpf8, Slc43a2,
Ywhae, Ssh2, Ankrd13b, Trp53i13, Taok1, Slc13a2, Gm11198, Gm25867, 5730455P16Rik, Zfp207, Unc45b, Rasl10b, Lhx1os, Znhit3, Tubd1, Rps6kb1, Dhx40, Ypel2, Gm11479, Gm15892, Spag9, Chad, Acsf2, Gm11541, Sgca,
Ppp1r9b, ENSMUSG00000085578, 4833417C18Rik, Hoxb6, Cbx1, Kpnb1, Gm11594, Mllt6, Cisd3, Fbxo47, Gm11630, Cacnb1, ENSMUSG00000098827, Stard3, 1700003D09Rik, Erbb2, Med24, Top2a, Hap1, Jup, Atp6v0a1, Mir6928, Naglu, Plekhh3, Ezh1,
Wnk4, Coa3, Cntd1, Aarsd1, Tmem106a, ENSMUSG00000064702, ENSMUSG00000065251, Arl4d, Mpp2, Hexim2, ENSMUSG00000092371, Taco1, ENSMUSG00000085255, Limd2, ENSMUSG00000075480, Psmc5, Snord104, Gm22711, ENSMUSG00000105884, Arsg, Slc16a6, Map2k6, Kcnj2, Grb2, Unc13d,
Trim47, Galr2, Exoc7, Ubald2, Snord1c, Mfsd11, Srsf2, Snhg20, ENSMUSG00000088529, Mir6516, Gm11732, Syngr2, Gm20708, Rbfox3, Baiap2, Gm11767, Mir338, Mir3065, Tepsin, Ndufaf8, Bahcc1, Lrrc45, Fasn, Gm28192, Tbcd,
Metrnl, Cenpo, Ptrhd1, Sdc1, ENSMUSG00000096940, Nbas, Gm48318, Ywhaq, Gm4419, Klf11, Mboat2, 2900060N12Rik, Eipr1, Gm25408, Lamb1, Gm16267, Atxn7l1, Ahr, Gm48236, Gm24434, Gm47954, Gm43517, Nubpl, Arhgap5, Akap6,
Sptssa, Eapp, Aldoart2, Gm25917, Gm19990, ENSMUSG00000089894, Sec23a, Trappc6b, Pnn, Gm527, Klhl28, Togaram1, Fkbp3, Nemf, Sos2, Actr10, Psma3, Arid4a, 3110056K07Rik, Tomm20l, ENSMUSG00000113878, Dhrs7, Six1, Trmt5, Slc38a6,
Gm8075, Hif1a, Snapc1, Fut8, ENSMUSG00000112003, Plek2, ENSMUSG00000112545, Exd2, Cox16, S2bpcox16, Synj2bp, Gm17191, ENSMUSG00000091947, Med6, Ttc9, Acot2, Fam161b, Coq6, Ylpm1, Jdp2, Flvcr2, Ahsa1, Vipas39, ENSMUSG00000106561, Gm48564,
Adck1, Gm5655, Eml5, Gm26839, Efcab11, Tdp1, Mir1936, Dicer1, Gm47648, Bdkrb2, Atg2b, Gskip, Papola, Vrk1, Hhipl1, Cyp46a1, Dync1h1, Gm35558, Rcor1, Exoc3l4, Coa8, Bag5, 5033406O09Rik, Inf2, Siva1,
Zbtb42, ENSMUSG00000097476, ENSMUSG00000095565, ENSMUSG00000076646, ENSMUSG00000094134, Ighv1-67, ENSMUSG00000096074, ENSMUSG00000105605, Esyt2, Gm48079, Sp4, Mtr, Heatr1, Lgals8, Gm48458, Rala, ENSMUSG00000113528, Trim27, H2ac15, H2bc15, ENSMUSG00000105580, H2ac22, ENSMUSG00000106281, Gm11333, ENSMUSG00000113440,
Btn1a1, H4c8, Gm11335, H4c4, H2bc6, H1f4, ENSMUSG00000080741, H4c1, H3c1, Gmnn, BC005537, Gm22358, ENSMUSG00000113216, Mboat1, Foxc1, Serpinb9, Serpinb6a, 1110046J04Rik, Psmg4, Fars2, Lyrm4, ENSMUSG00000100022, Rreb1, Txndc5, ENSMUSG00000114300,
Tmem170b, Jarid2, Mylip, ENSMUSG00000089211, Gmpr, 5033430I15Rik, Cap2, ENSMUSG00000114752, Nup153, Ninj1, Fbxw17, Auh, Gm48623, Higd2a, Nop16, Rnf44, Tspan17, Nsd1, Neudnr, Gm22777, Gm48176, Gm48357, Kif27, Tut7, ENSMUSG00000114354,
ENSMUSG00000113014, Slc35d2, Zfp58, Zfp729a, ENSMUSG00000114923, Adcy2, ENSMUSG00000113121, Med10, Lpcat1, Slc12a7, Cep72, Pdcd6, Lrrc14b, Arsk, Skic3, Lysmd3, Cetn3, ENSMUSG00000097793, Tmem167, Xrcc4, Zcchc9, F2rl1, Polk, Cert1, Gm48133,
Tnpo1, Map1b, Cdk7, Ccnb1, Erbin, Kif2a, 3830408C21Rik, Smim15, Gpbp1, Gm15290, Gm49496, Mtrex, Dhx29, Itga2, Gm9633, Zbtb35, Gm3739, ENSMUSG00000072723, Gm26661, Cep15, Gm49355, ENSMUSG00000114476, Oxsm, Rpl15, Nkiras1,
Usp54, ENSMUSG00000099966, Pofut4, Samd8, Zfp503, Kcnma1, Gm26660, Zmiz1, ENSMUSG00000114922, Zcchc24, Pde12, ENSMUSG00000096052, Mir7672, Lrtm1, Selenok, Rft1, Sfmbt1, Capn7, Hacl1, Btd, Gm49387, Ankrd28, Bmpr1a, Ccser2, Ghitm,
Gm15765, Gmfb, Mir378c, Gch1, Tep1, Ear-ps5, Zfp219, Mettl3, Trav8d-2, Trav9-2, ENSMUSG00000115270, Pabpn1, Thtpa, Ap1g2, Ipo4, Mdp1, Nfatc4, Zmym5, Cryl1, Sap18, Mir3077, Ska3, Mrpl57, Gm48447, Rcbtb1,
Phf11d, Cab39l, Setdb2, 1700109G14Rik, Trim13, Gm26916, ENSMUSG00000098967, ENSMUSG00000102151, ENSMUSG00000087652, Sox7, Elp3, Ptk2b, ENSMUSG00000093744, Kctd9, Cdca2, ENSMUSG00000114316, Tnfrsf10b, Ccar2, Rcbtb2, Lrrc63, Lcp1, Zc3h13, Cnmd, Commd6, Uchl3,
Lmo7, Mir5130, Kctd12, Fbxl3, Obi1, ENSMUSG00000115548, 9330188P03Rik, Cldn10, Dnajc3, Farp1, Gpr183, Clybl, Fbxo4, Ttc33, ENSMUSG00000087532, Lifr, Gdnf, Nipbl, Brix1, Rad1, Zfr, Golph3, 1810049J17Rik, ENSMUSG00000115543, ENSMUSG00000068964,
Ropn1l, Gm49208, Osr2, Polr2k, ENSMUSG00000115811, Zfp706, Gm26766, ENSMUSG00000115848, Gm49311, Ncald, Gm24789, Gm49786, Kcnv1, Derl1, Atad2, Ntaq1, Tyw2, Cyrib, Asap1, ENSMUSG00000115752, St3gal1, Gm7908, Ly6e, Zfp41, Scrib,
Nrbp2, Cyc1, Mroh1, Hsf1, Bop1, Apol10b, Foxred2, Eif3d, ENSMUSG00000097085, Nol12, Tmem184b, Kdelr3, ENSMUSG00000116125, Rbx1, Xrcc6, Desi1, Ccdc134, Naga, Poldip3, Rnu12, Arfgap3, Efcab6, Upk3a, Fbln1, Gramd4,
ENSMUSG00000089680, Tafa5, Creld2, Alg12, Selenoo, Mapk12, ENSMUSG00000079242, Slc2a13, Gxylt1, ENSMUSG00000097643, ENSMUSG00000093529, Slc38a2, Gm38144, Gm49506, Senp1, ENSMUSG00000097150, Ddx23, Gm34152, Prkag1, Kmt2d, Dhh, 4930578M01Rik, Spats2, Kcnh3, Tmbim6,
Gm25897, ENSMUSG00000092014, Gm49494, Tmt1a, Slc4a8, Scn8a, Gm16031, Tamalin, A330009N23Rik, Gm35853, ENSMUSG00000115983, Tns2, Spryd3, Pfdn5, Tarbp2, ENSMUSG00000052414, Nfe2, Copz1, Gm37322, Crebbp, Gm15835, Anks3, Dnaaf8, Ppl, Mettl22,
Usp7, Clec16a, Prm1, Prm2, Litaf, Mrtfb, Rrn3, Nde1, Pkp2, Fgd4, Gm49644, Aifm3, Thap7, Gm49785, Lrrc74b, Fam131a, Chrd, Thpo, Gm9536, Gm16863, 2510009E07Rik, Igf2bp2, Tra2b, Dnajb11, Tbccd1,
Gm22672, Plaat1, Gm26569, Lsg1, Fam43a, ENSMUSG00000116946, ENSMUSG00000116617, Bdh1, Gm15743, Hmgb1-ps6, Senp5, Nrros, Rnf168, Dynlt2b, Lmln, Snx4, Zfp148, Umps, Kalrn, Fam162a, Mix23, Polq, Adprh, B4galt4, Gm49735,
Rmp64, Gm15638, Bbx, Tfg, Dcbld2, ENSMUSG00000086827, Cpox, Riox2, Arl6, 4930547E14Rik, Nsun3, Gm49650, Btg3, Jam2, Adamts5, Bach1, Mis18a, Urb1, Eva1c, ENSMUSG00000093256, Olig2, Ifnar1, Kcne2, Setd4, Chaf1b,
Prdm15, Gm41517, Arid1b, Tmem242, Zdhhc14, Dynlt1b, Fndc1, Rsph3a, Pacrg, Tcte2, Gm49936, Gm6686, Zfp960, Gm6712, Lnpep, Zfp995, 6330415G19Rik, Zfp13, Flywch1, Gm16275, ENSMUSG00000117488, Tedc2, Eci1, ENSMUSG00000080342, Nherf2,
Meiob, Telo2, Unkl, Tsr3, Gnptg, Gm50026, Sox8, Cerox1, Antkmt, Mcrip2, Capn15, 1700022N22Rik, Nme4, Axin1, Gm50007, ENSMUSG00000118107, Crebrf, Bnip1, Nkx2-5, Phf1, Gm26724, Gm49874, Armc12, Gm41506, Trp53cor1,
Ppil1, Gm50068, Tbc1d22b, Tmem217, Tmem217b, Gm28052, Cmtr1, Mdga1, Zfand3, Gm50019, ENSMUSG00000089622, U2af1, Akap8, Zfp763, Zfp101, Tapbp, ENSMUSG00000092512, Hsd17b8, Brd2, H2-Ab1, Btnl1, Bag6, Mir6975, Ier3, Mdc1,
Gnl1, Prr3, Polr1has, Polr1h, H2-M6-ps, Ubd, Clic5, Supt3, Cdc5l, B230354K17Rik, Spats1, Nfkbie, 1600014C23Rik, F630040K05Rik, Ptk7, Mrpl2, Klc4, Ppp2r5d, Pex6, Tbcc, Ccnd3, Gm20517, Bysl, Med20, Chaf1a,
Plin4, Plin5, Tnfaip8l1, Dpp9, Ptprs, Khsrp, Efna5, Gm9320, Gm41611, Lpin2, Spdyaos, Gm22858, Lbh, Lclat1, Galnt14, Rasgrp3, Gm18649, Atl2, Hnrnpll, Srsf7, Ttc39d, Morn2, Gm19689, Cox7a2l, Gm19696,
Mcfd2, Ttc7, 4833418N02Rik, Epcam, Msh6, Ppp1r21, Nrxn1, Mtpap, Zfp438, Arhgap12, ENSMUSG00000117425, Mpp7, Gm18526, Abhd3, 4930563E18Rik, Rbbp8, Gm50069, Lama3, Gm29200, Zfp521, Ss18, Cdh2, 1700001G01Rik, Trappc8, Zfp397,
Zscan30, Epb41l4a, Wnt8a, Cdc25c, ENSMUSG00000097755, Reep2, Hspa9, Sil1, Gm50149, Spata24, Gm50318, Pcdha10, ENSMUSG00000073594, Pcdha12, Pcdhb4, Pcdhb13, Taf7, Ndfip1, Mcc, Trim36, Ap3s1, Atg12, Tnfaip8, Srfbp1, Ppic,
9330117O12Rik, ENSMUSG00000118153, Megf10, Prrc1, Ppargc1b, Gm37774, Spink13, Napg, Zfp532, Chmp1b, Gm50169, Acaa2, Gm23119, Ctif, Smad2, Gm26014, Haus1, Siglec15, Adnp2, D330025C20Rik, Gm50209, ENSMUSG00000092973, Cndp2, Gm50307, Gm48683,
Acy3, Pold4, Ssh3, Pcx, Top6bl, Rbm14, Gm21992, Ctsf, Gm54420, LOC132660285, Rab1b, Snx32, Pola2, Znhit2, Snx15, Map4k2, Sf1, ENSMUSG00000079467, Atl3, Stx5a, Tex54, Tmem179b, Taf6l, Bscl2, Ubxn1,
Uqcc3, Mta2, Fads3, Fads2, Tmem138, Cyb561a3, Vps37c, A430093F15Rik, Mrpl16, Stx3, Patl1, Gm50348, Gnaq, Vps13a, ENSMUSG00000046388, Gm50277, Gcnt1, Rfk, Gm50181, 2410080I02Rik, Smc5, Entrep1, Dock8, Insl6, Brd10,
Uhrf2, Cstf2t, Sgms1, ENSMUSG00000118329, Pten, Rnls, Fas, Lipa, Pcgf5, Gm47735, Fgfbp3, Tm9sf3, Arhgap19, Frat1, Pgam1, Pi4k2a, Loxl4, Gm16244, Got1, Entpd7, Erlin1, Cwf19l1, Gm50334, Pdzd7, Npm3,
Gm15491, Oga, Fbxl15, Slc68a1, Gsto2, Gm45352, Zdhhc6, Vti1a, Ablim1, 4930449E18Rik, Gm50285, Rab11fip2, ENSMUSG00000091378, Rpp38, Suv39h2, ENSMUSG00000087355, Upf2, Usp6nl, ENSMUSG00000118578, Gm37975, St8sia6, Cacnb2, ENSMUSG00000075525, Plxdc2, Skida1,
Mllt10, 4921504E06Rik, Arrdc1, Zmynd19, Dpp7, Uap1l1, Fut7, Fbxw5, Edf1, Fcna, Nacc2, Tmem250, Pmpca, Entr1, Dipk1b, Gm22879, Gm23969, Gm24134, Surf2, Surf1, Surf4, Stkld1, Tsc1, Setx, Coq4,
Trub2, ENSMUSG00000039798, Set, Endog, Dolk, Miga2, Cstad, Tor1a, BC005624, Gpr107, D330023K18Rik, Mir6998, Lamc3, Aif1l, ENSMUSG00000086216, Rabepk, Fbxw2, Phf19, Gm13448, Rab14, Gsn, Morn5, Ndufa8, Mrrf, Rbm18,
Ptgs1, Dennd1a, Psmb7, Gm13474, Qtman, Zeb2, Zeb2os, Nr4a2, Pkp4, Ccdc148, Itgb6, Cers6, Bbs5, Ssb, Slc25a12, Metap1d, Gpr155, ENSMUSG00000087176, Agps, Ift70a1, Osbpl6, Fkbp7, Cwc22, Nup35, Itgav,
Med19, Tmx2, Gm28635, Clp1, Ssrp1, P2rx3, Acp2, ENSMUSG00000086206, Lrp4, Ckap5, Cry2, Slc35c1, Prdm11, Gm13889, ENSMUSG00000075020, Trim44, Abtb2, ENSMUSG00000076234, Gm13875, Lmo2, Eif3m, Dnajc24, ENSMUSG00000074981, Fibin, ENSMUSG00000096764,
Gm22676, Arhgap11a, Actc1dt, G630016G05Rik, ENSMUSG00000086328, ENSMUSG00000099470, Spred1, Fsip1, Eif2ak4, Bmf, Ivd, Gm14137, Dll4, Vps39, Tmem87a, Ganc, Ubr1, Lcmt2, Tubgcp4, Zscan29, Map1a, Frmd5, Ctdspl2, Mageb3, B2m,
Duoxa1, Spata5l1, Bloc1s6, Bloc1s6os, Itpripl1, Stard7, ENSMUSG00000103957, Ttl, Polr1b, Chchd5, Sirpa, Lzts3, Slc4a11, Dnaaf9, ENSMUSG00000087405, Lamr1-ps1, Prnp, Prn, Gpcpd1, Bmp2, Macrod2, Zfp133-ps, Polr3f, Dzank1, Rbbp9,
Xrn2, 3300002I08Rik, Nanp, Rbck1, Defb28, Id1, Tm9sf4, Nol4l, 1700003F12Rik, Trp53inp2, Gss, ENSMUSG00000085010, Trpc4ap, Mmp24os1, Cep250, Rbm39, Epb41l1, Rbl1, Rpn2, Mroh8, Ppp1r16b, Sack1d, Ift52, Mybl2, Pkig,
Sdc4, Acot8, Zswim3, Slc35h1, Slc2a10, Zmynd8, B4galt5, Rnf114, Gm14321, Pard6b, Mocs3, Dpm1, ENSMUSG00000093752, 4930470P17Rik, Rbm38, Rab22a, Ppp4r1l-ps, Vapb, Prelid3b, Ppp1r3d, Fam217b, Taf4, 4921531C22Rik, Psma7, Ss18l1,
Osbpl2, Lama5, Cables2, B230312C02Rik, Gid8, Ythdf1, Helz2, Prpf6, ENSMUSG00000094830, Mrps28, Tpd52, Ca2, Armc1, Pde7a, ENSMUSG00000082766, Hltf, Pld1, Gm33051, Phc3, Prkci, Mir7008, Actl6a, Usp13, Sox2ot, Dcun1d1,
Bbs7, Ankrd50, Hspa4l, Platr4, D3Ertd751e, ENSMUSG00000104241, Foxo1, Ufm1, Gm5641, Smad9, Dclk1, Gm42842, Nbea, Commd2, Selenot, Med12l, Gm43570, B430305J03Rik, Ssr3, Gm5847, Mir8120, Mlf1, 1110032F04Rik, Gm17641, Serpini1,
Pdcd10, 6430573P05Rik, Fbxw7, Lrba, Etv3, Mrpl24, Gpatch4, Rhbg, Slc25a44, Gm42814, Fdps, ENSMUSG00000105204, Adam15, Cks1b, Shc1, Pmvk, Hax1, Gm19710, Gm53012, Mir190b, Gatad2b, Slc27a3, S100a13, S100a1, S100a3,
Gm29950, BC021767, Psmb4, Selenbp1, Pip5k1a, Tmod4, Cers2, ENSMUSG00000093424, Setdb1, Arnt, Ensa, Rprd2, Ciart, Ca14, Anp32e, ENSMUSG00000106431, H2ac18, Gm20634, ENSMUSG00000105610, Rbm8a, 6330549D23Rik, Pias3, Cd160, Gm42938, Nras,
Hipk1, Rsbn1, Slc16a1, ENSMUSG00000089999, St7l, Capza1, Lrif1, Csf1, Gstm6, Gstm2, Gnai3, Atxn7l2, Sort1, Psrc1, Gm12522, Gpsm2, Prmt6, Sass6, Trmt13, Gm25013, Slc44a3, A530020G20Rik, ENSMUSG00000057359, Mir760, ENSMUSG00000105057,
Usp53, Larp7, Zgrf1, Ap1ar, Gm43653, Cyp2u1, Npnt, Cenpe, Nfkb1, Slc39a8, Metap1, Unc5c, ENSMUSG00000089737, Pkn2, 9530052C20Rik, Gm43646, Bcl10, Spata1, Gng5, Nexn, Gm25757, Zranb2, ENSMUSG00000105834, Tmem68, Tgs1,
Plag1, Chchd7, Bpnt2, Chd7, Plekhf2, Gem, Pip4p2, Wwp1, Ttpa, Coq3, Fbxl4, Epha7, Ube2j1, 4933421O10Rik, Pm20d2, Srsf12, Zfp292, Rigi, Tmem215, Dnaja1, Mir207, B4galt1, Nfx1, Nol6, Kif24,
Nudt2, Fam219a, Dnai1, Sigmar1, Arhgef39, Tln1, Creb3, Hint2, Spaar, Grhpr, ENSMUSG00000088892, Ncbp1, Tstd2, Foxe1, ENSMUSG00000087383, Anp32b, Alg2, Sec61b, Erp44, Invs, Fktn, Gm23745, ENSMUSG00000073846, Ptgr1, Gng10,
Ugcg, Ptbp3, ENSMUSG00000046145, Inip, Slc31a1, Fkbp15, Alad, Atp6v1g1, Tmem268, Megf9, Ccdc171, Bnc2, Rps6, Acer2, Gm26566, Gm49890, Tusc1, Jun, Fggy, Hook1, 9530080O11Rik, Cyp2j9, ENSMUSG00000085710, Tm2d1, ENSMUSG00000088548,
I0C0044D17Rik, Pgm1, Ube2uos, Mir101a, E130102H24Rik, Mier1, Dab1, Cyb5rl, Mrpl37, Lrrc42, Ift25, Gpx7, Tut4, Rnf11, Stil, Tmem275, Tspan1, Ccdc17, C530005A16Rik, Akr1a1, Tesk2, Urod, Dynlt4, Btbd19, ENSMUSG00000070834,
Ipo13, Kdm4a, Utp11, Eva1b, Ago4, Psmb2, Gja4, Rnf19b, 1700086P04Rik, Zbtb8a, Nkain1, Srsf4, Epb41, Gmeb1, ENSMUSG00000077323, Snora73a, Snhg3, Phactr4, Med18, Atp5if1, Gm12999, Xkr8, Rpa2, Stx12, Wasf2,
Catsper4, Cnksr1, Ifnlr1, Tcea3, ENSMUSG00000066178, Luzp1, Rap1gap, Rap1gapos, Eif4g3, Ddost, ENSMUSG00000098364, Tmco4, Nbl1, Sdhb, Arhgef19, Epha2, Hspb7, Zbtb17, Gm29367, Kazn, ENSMUSG00000094417, Miip, Fv1, Pik3cd, Hes5,
Gm20421, Mib2, Cyp51, Cfap69, Abcb1b, Gm5106, Gm15611, Elapor2, Gm15734, Ptpn12, Fgl2, Napepld, ENSMUSG00000088359, Gm43566, Agap3, Dpp6, Gm43611, Rbm33, Nom1, Dnajb6, ENSMUSG00000053121, Tyms, Selenoi, Tmem214, Preb,
Cad, ENSMUSG00000101678, Gtf3c2, Ift172, Rbks, Babam2, Gm43312, Fam53a, ENSMUSG00000097271, Slbp, ENSMUSG00000106834, Poln, Haus3, Gm43457, Lrpap1, Acox3, 2210406O10Rik, Gm24878, Bloc1s4, Gm43701, Cytl1, Msx1, Tapt1, Gm42984, Lap3,
Ncapg, 1600023N17Rik, Lcorl, Smim20, ENSMUSG00000106808, Klf3, Tlr1, Tmem156, Rfc1, Smim14, Gm43552, ENSMUSG00000107195, Gm43004, Commd8, Cwh43, Ppat, Paics, Srp72, Gm34648, Cox18, Gm9958, Ankrd17, Rchy1, Thap6, Sdad1,
Stbd1, Ccdc158, Shroom3, Sowahb, Septin11, Cnot6l, Mrpl1, Fras1, 5430416N02Rik, ENSMUSG00000098711, ENSMUSG00000098793, Gm42690, Lin54, ENSMUSG00000088742, Gpat3, Mapk10, Lrrc8c, Pigg, Gm43081, Pcgf3, Ulk1, Ttc28, Mn1, Tpst2, Tfip11,
Srrd, Hps4, Gm43353, Mir7229, Gm42797, Ung, Git2, Ywhaq-ps2, Sppl3, Pla2g1b, Gm42550, Fbxo21, ENSMUSG00000088085, Fbxw8, Ddx54, Rita1, Gm15749, Naa25, Acad12, Atxn2, Ift81, Camkk2, Gm43684, Kdm2b, Mlxip,
Gm15751, B3gnt4, Hcar1, Gm37939, Abcb9, Cdk2ap1, Cct6a, Chchd2l2, Kctd7, Ndufa12-ps, Gm42992, Mir7228, Mettl27, Abhd11, Bcl7b, ENSMUSG00000080473, Pom121, Orai2, Prkrip1, Gm43649, Serpine1, Gm42456, Mir8116, Ephb4, ENSMUSG00000106237
